Relations of Homo sapiens ELF1 in MSigDB transcription factor motif sets, through Pathway Commons

ELF1 controls expression of ABI3; ACSL4; ACSL5; ADAP1; ADD3; AGPAT1; AIF1; AKT1S1; ALOX5AP; ANKRD28; APOBR; ARHGDIB; ARL6IP5; ARPC2; ARRB2; ATP2A3; BAHD1; BAZ1A; BEND6; BRAF; BRINP3; BTBD16; C1QA; C1orf43; CALCRL.
ELF1 controls expression of CAMK1D; CAMK2B; CAPN3; CARD9; CCDC88B; CCL23; CD274; CD300LF; CD37; CD79B; CDC14A; CDH5; CDKN2A; CEBPE; CHMP1B; CLEC12A; CLIC1; CMAS; CNOT6L; CNPPD1; COL6A3; CRACR2B; CREB3; CREBBP; CSF1.
ELF1 controls expression of CTCF; CTNND1; CTSA; DAPP1; DCAF1; DERL1; DGKZ; DMTF1; DNAJA2; DPP3; DPP8; DUSP22; E2F3; ECHDC2; EIF4EBP1; EIPR1; ELF4; ELMO1; ELOVL1; ENTR1; ERF; ESM1; FAM110A; FAM241A; FAM3D.
ELF1 controls expression of FBLN5; FBXW4; FCER1G; FCRL1; FCRLA; FFAR4; FGD2; FGF20; FOXO4; FUT11; FZD10; GAL3ST3; GAREM1; GDPD5; GMIP; GNGT2; GOLPH3L; GPR31; GPX1; GRB2; HM13; HOXB4; HOXC10; HOXC4; IKBKB.
ELF1 controls expression of IKZF2; IKZF3; IL2; IL7R; INPP5F; IPCEF1; IQGAP1; IRF8; ITGB7; ITPR2; JARID2; KCNAB1; KCNMB3; KIF3C; KLF12; KLF13; LAG3; LAMA3; LIMD2; LIMS1; LRRC8A; LRRFIP1; MADD; MAP3K11; MAP4K2.
ELF1 controls expression of MARCKS; MED15; MICAL2; MIDEAS; MITF; MLLT3; MPPED2; MR1; MRGPRG-AS1; MRPL24; MSH5; MTPN; MYADM; MYL1; MYO1C; NASP; NCAM1; NCK1; NCKAP1L; NEDD4; NEURL2; NFIA; NIPAL3; NR2C2; NRP1.
ELF1 controls expression of NTS; NUFIP2; ORMDL3; OSER1; P2RY10; PABPC1; PATZ1; PAX6; PCDH9; PFKFB4; PI16; PI4K2A; PIK3CD; PITPNM1; PKN1; PLCB2; PLEKHH2; PPP3CA; PPP4R3B; PRDM5; PRKRIP1; PSME2; PSPN; PTPRH; PUM1.
ELF1 controls expression of RAB25; RAB34; RAB39A; RAC1; RALA; RASGRP3; RASIP1; RBFOX1; RCL1; REL; RELA; RETREG2; RLIM; RNF31; RNF5; RPL17; RPL34; RPL34-DT; RUFY1; S1PR4; SAMSN1; SAT1; SCIMP; SEL1L3; SEZ6L2.
ELF1 controls expression of SF1; SHC3; SIX4; SLC39A13; SLC9A9; SNX2; SORL1; SPRED2; SRSF8; STAB1; STAT6; STIM1; STX19; STX5; SUPT16H; TACR1; TBC1D17; TBC1D8; TEK [PMID 10347092, 11157678, 12117724]; TFAP2C; TFE3; TGFB1; TIE1; TLN1; TLR4.
ELF1 controls expression of TM6SF1; TMEM154; TMEM178A; TNFSF13; TNIP3; TRAF3IP3; TRAIP; TRAPPC12; TWIST1; TXK; TYROBP; UBE2Q2P1; VAV1; VIM; WAS; XIAP; XPR1; ZNF646; ZNF668; ZNF687.
ELF1 has its expression controlled by ATF6; FOXJ1; FOXO4; FOXQ1; GATA1; GATA3; LMO2; XBP1.